protein N-acetylglucosaminyltransferase complex (GO:0017122)
Mus musculus, miEAA, GO Annotations indirect mature

microRNAs (4):
- mmu-miR-181a-5p
- mmu-miR-24-3p
- mmu-miR-340-5p
- mmu-miR-34b-5p
